# fviia

Organism: Homo sapiens
Source: Harmonizome dataset GeneRIF Biological Term Annotations
Set type: biological term
Association: gene-biological term associations from literature-supported statements describing functions of genes
Measurement: association by literature curation

Genes (20):
CASP3 CD44 F10 F12 F2 F2R F2RL1 F3 F5 F7 KRAS MAPK1 MAPK3 MMP9 NFKB1 PDIA2 PROC PROCR RPS6KA1 RPS6KB1
